microRNA set: synaptic vesicle uncoating (GO:0016191)
Species: Homo sapiens
Database: miEAA, GO Annotations indirect mature

microRNAs (69):
- hsa-let-7a-5p
- hsa-let-7c-5p
- hsa-miR-1-3p
- hsa-miR-103a-3p
- hsa-miR-106b-5p
- hsa-miR-107
- hsa-miR-10a-5p
- hsa-miR-122-5p
- hsa-miR-1227-3p
- hsa-miR-1227-5p
- hsa-miR-1236-5p
- hsa-miR-1296-3p
- hsa-miR-15b-5p
- hsa-miR-16-5p
- hsa-miR-17-5p
- hsa-miR-193b-3p
- hsa-miR-196a-5p
- hsa-miR-19a-3p
- hsa-miR-19b-3p
- hsa-miR-20a-5p
- hsa-miR-20b-5p
- hsa-miR-2110
- hsa-miR-218-5p
- hsa-miR-26b-5p
- hsa-miR-296-3p
- hsa-miR-301a-3p
- hsa-miR-30a-5p
- hsa-miR-30b-5p
- hsa-miR-30c-5p
- hsa-miR-30d-5p
- hsa-miR-30e-5p
- hsa-miR-3147
- hsa-miR-32-5p
- hsa-miR-3202
- hsa-miR-320a-3p
- hsa-miR-320b
- hsa-miR-330-3p
- hsa-miR-4260
- hsa-miR-4271
- hsa-miR-4425
- hsa-miR-4455
- hsa-miR-4481
- hsa-miR-4725-3p
- hsa-miR-4745-5p
- hsa-miR-4747-5p
- hsa-miR-485-5p
- hsa-miR-486-3p
- hsa-miR-491-5p
- hsa-miR-504-3p
- hsa-miR-5196-5p
- hsa-miR-519d-3p
- hsa-miR-550b-2-5p
- hsa-miR-5586-3p
- hsa-miR-574-5p
- hsa-miR-642a-3p
- hsa-miR-642b-3p
- hsa-miR-6514-5p
- hsa-miR-6721-5p
- hsa-miR-6780b-5p
- hsa-miR-6789-3p
- hsa-miR-6867-5p
- hsa-miR-6884-5p
- hsa-miR-744-5p
- hsa-miR-759
- hsa-miR-877-5p
- hsa-miR-885-3p
- hsa-miR-92a-3p
- hsa-miR-92b-3p
- hsa-miR-93-5p
